tRNA wobble cytosine modification
Drosophila melanogaster, Gene Ontology annotations

The process in which a cytosine at position 34 of a tRNA is post-transcriptionally modified. The wobble nucleoside of the tRNA sequence  (position 34) corresponds to the first position of the anticodon.

Identifier: GO:0002101
Parent terms: is a tRNA wobble base modification
Child terms with annotated genes: tRNA wobble base cytosine methylation (1)
Aspect: biological process
Evidence codes: IBA biological aspect of ancestor; ISS sequence or structural similarity

Genes annotated directly (2):
- l(1)G0020 (lethal (1) G0020): involved in, IBA
- AlkB (AlkB): involved in, ISS

Further genes annotated to more specific terms (1):
Nsun2
